# ZNF548 (zinc finger protein 548)

Organism: Homo sapiens
Source: ChEA3 tissue library, urinary
Content: genes co-expressed with the factor in samples of this tissue

Co-expressed genes (300):
ZNF549, ZNF765, LRCH3, ZNF383, ZNF8, ZNF891, ZNF264, ZNF431, AGO3, ZNF829, ZNF814, MRNIP, LRIG2, ZBTB25, MPV17L, C3orf62, ZNF345, ZNF557, FAM227A, FRRS1L, ZNF382, ZNF674, MAPKAPK5, ZNF793, ZNF397,
TMEM67, GTF2IRD2, ZNF587, SCAND2P, ZNF329, RP11-226E21.4, LINC02210, EFCAB11, PIGL, MTO1, BCAS4, SCAI, ZNF789, MTPAP, ZBTB8A, DNAL1, SUZ12P1, FBXL20, ZNF506, CTD-2245F17.3, CTD-2026D20.3, IRGQ, HINFP, CHST12, TRAPPC2,
PCSK7, TOR1AIP2, SMG1P7, GABPB2, NCBP3, ETF1P2, ZBTB8B, CERS5, VPS53, NRDE2, TAF8, FCAR, RILPL1, A1BG, ZNF785, ZNF605, ZNF70, BMS1P1, THAP6, ZNF568, DRC8, ZNF714, C2orf92, HEMK1, OPRD1,
ADGRD2, ZNF713, TRIM52, ATP6V0A2, MED17, SLC60A2, SBF2, TRMT10B, XPNPEP3, ZNF26, TYW5, ZNF844, CENATAC, CA6, ST3GAL2, P2RX5-TAX1BP3, ZNF766, RPS6KA5, FAM221A, MORN3, ZNF20, CBFA2T2, TLCD2, ZNF570, PCBD2,
PRAM1, TMEM68, ZNF546, ZNF283, MED28, SIGLEC10, USP8, MAP3K12, SLC25A16, RP11-286N22.8, CSF2RA, AP4S1, ZNF7, TMEM236, DZANK1, MDM4, HAMP, AMD1P4, CNKSR3, LRRD1, GPR82, LAT2, RAD51D, SPN, SAR1B,
ZNF445, YIPF4, PAAF1, BCLAF3, AP006285.1, AP006285.2, CEP43, ARIH1, RBM28, PTGES3L, PMCHL1, SLC35E3, TAS2R4, BMPR1A, C5AR2, ZNF599, BTBD18, SSTR2, YWHAQP5, GK5, ZNF726, ZNF470, ZNF774, ZNF430, ZNF17,
AC105339.1, ZNF483, RSPH10B2, SPATA31C1, GUSBP2, BEND2, RP11-229P13.2, NPIPB4, TTYH1, PSPN, RP11-551L14.4, DAPK2, GFI1B, TCEANC2, RP11-333E13.4, TSPAN10, GOSR1, TCEANC, RPAIN, PRR27, IZUMO2, ANKDD1A, TSLIG3C, RP11-52B19.10, CRX,
SLC19A4P, AC016712.1, CASP16P, LY9, VENTXP4, AP5S1, RPP14, IL12RB1, ZC3H12D, AC025335.1, DNAAF1, ASB18, TVP23C, AACS, ZNF273, FAM153CP, IZUMO1, NLRP12, DRAXIN, N4BP2L2, ARL17B, ZNF490, CROCCP3, CRLF3, HERC4,
RP11-1016B18.1, SLC35A3, GRM6, AC156455.2, SPRYD4, PROX2, CTRC, ORC4, ZNF268, ZNF234, CEACAM8, FBXO48, P2RX7, OR7D2, DUSP28, CA5A, EXOSC6, ANKLE2, DFFB, S1PR2, IDO2, ZNF639, MTND1P10, IL40, USP49,
GTF2IP11, AC111200.2, SPIRE2, DNAJC5B, METTL6, ZNF136, POLR2J3, TNFRSF13C, AC010287.1, TRIM72, STKLD1, CYP1A2, IARS2P1, ING5, ZNF675, RP11-586D19.1, SMAD2, CTD-2521M24.4, TRIM73, CD226, SLC36A3, RBM23, SCIMP, C9orf85, AL360294.1,
RABL2B, PSMG4, RP11-77H9.1, PLA2G2C, CIROZ, TNFRSF9, UQCRHL, GPATCH2L, RP11-270M14.1, ABRAXAS1, LETM2, EP400P1, WDR73, DAND5, HYPK, RPS6P20, ARL11, INPP5B, CATSPER2, ELMOD3, COX6B2, SLC26A8, C17orf75, SLC25A45, C2orf81,
FCRL2, LRRC36, KCNA7, METTL2B, BCL2L14, APOBEC3A, SMYD4, GMEB1, ZNF606, RAD9B, ABCB9, NOL9, DNAJC24, TBC1D27P, FER1L5, EPB41L4A, RP11-648O15.1, ZNF514, FLJ42102, RP11-644F5.10, FAM177A1, GATAD1, ART3, AL354828.1, GFOD2
